spinocerebellar ataxia type 34
Homo sapiens, GenCC gene-disease validity submissions

Identifier: MONDO:0007574

Genes (1):
- ELOVL4 (ELOVL fatty acid elongase 4): moderate (autosomal dominant, Ambry Genetics); strong (autosomal dominant, Genomics England PanelApp); strong (autosomal dominant, Labcorp Genetics (formerly Invitae)) PMID:24566826 PMID:26010696; supportive (autosomal dominant, Orphanet) PMID:24566826; 1 more
